Influenza A virus (A/Hong Kong/1073/99(H9N2)) polymerase PA (gene: pa)
Homo sapiens, Enrichr library Virus-Host PPI P-HIPSTer 2020

Set type: human proteins that interact, or are predicted to interact, with a virus or viral protein
Resource: http://phipster.org/

Genes (13):
- AP2A1 (adaptor related protein complex 2 subunit alpha 1)
- GRB2 (growth factor receptor bound protein 2)
- RB1 (RB transcriptional corepressor 1)
- RBL1 (RB transcriptional corepressor like 1)
- RBL2 (RB transcriptional corepressor like 2)
- SFN (stratifin)
- SRC (SRC proto-oncogene, non-receptor tyrosine kinase)
- YWHAB (tyrosine 3-monooxygenase/tryptophan 5-monooxygenase activation protein beta)
- YWHAE (tyrosine 3-monooxygenase/tryptophan 5-monooxygenase activation protein epsilon)
- YWHAG (tyrosine 3-monooxygenase/tryptophan 5-monooxygenase activation protein gamma)
- YWHAH (tyrosine 3-monooxygenase/tryptophan 5-monooxygenase activation protein eta)
- YWHAQ (tyrosine 3-monooxygenase/tryptophan 5-monooxygenase activation protein theta)
- YWHAZ (tyrosine 3-monooxygenase/tryptophan 5-monooxygenase activation protein zeta)
